Organism: Mus musculus
Source: MSigDB 2026.2.Mm, Mammalian Phenotype Ontology

Members (6):
Bmp5, Bmper, Chrd, Fbln1, Fgfrl1, Tbx1

Set: MP_SMALL_THYROID_CARTILAGE
size reduction of the largest of the laryngeal cartilages
Exact source: MP:0030867
